ZNF740 (zinc finger protein 740)
Homo sapiens, ChEA3 tissue library, upper GI

Content: genes co-expressed with the factor in samples of this tissue

Co-expressed genes (300):
NFE2, MIMS2, SLC38A5, HBBP1, XK, HBQ1, RPL17P19, ZNF251, DEFB124, SLC35G6, FECH, HBD, NAA11, OPN5, TPTE2P3, CEACAMP3, OR4K11P, BPGM, RNF11, SHC1P2, GYPB, NTRK1, SLC25A39, SLC1A1, RP11-249L12.1,
PCNX1, PHOSPHO1, GUK1, ZSCAN23, RBBP8, AP1B1P1, RP3-476K8.4, UBE4B, FAM217B, AHSP, SNCA, ALAS2, WDR26, HOXD10, SLC25A37, TAL1, RPL23AP8, NPM1P36, IL3, GPX1, BNIP3L, BCL2L1, RP11-96L14.7, STXBP6, BLVRB,
RP11-959F10.5, NUP98, AK4, HADHAP1, TENT5C, GAPDHP76, LMTK2, PATZ1, PLEK2, BHLHE22, STRADB, GLRX5, DNAAF11, HAGH, GYPC, IKZF1, GYPA, GALNT9, LPIN2, PDCD10, PPIAP31, NCOA4, GMPR, GALNT18, RP11-453D16.2,
KRT90P, RHAG, FOCAD, RP11-1084J3.1, PRDM13, FGFR1OP2, WDR45, ADAM8, CHST11, SPDYE22P, KRTAP5-7, NRBF2P3, STXBP3, GTPBP1, NF1P9, RP11-484L7.2, JADE2, CTD-2319I12.10, TSNARE1, SCAMP2, TRMT112P6, PAICSP4, C2orf15, EEF1DP4, C11orf21,
SPMIP3, AC002543.2, ACSM4, MARF1, YPEL4, ASB1, DENND11, THOP1, HMBS, CR1L, TMPRSS9, MARCHF8, USP32, SELENBP1, CPEB4, BLTP2, GNGT2, TBC1D16, UBTFL11, EIF2AK1, GJD4, PPP1R42, STAU1, SERPINI1, LARP4B,
PDZD8, KHNYN, CMTM4, FUBP3, DMRT2, DAG1, RP11-341D18.2, ALDH1L1, CICP11, MGAT5, RPL7P47, KLF13, AMER1, RAB9B, TRMT2B, EPB42, RNF123, EIF3EP1, CTDSP2, WFS1, FBXW4P1, RP11-32P22.1, MPP1, RUNDC3A, EWSR1,
AP1G1, H4C5, RP11-343C2.11, CH17-258A22.4, OAZ1, TBC1D8, TPSD1, GPR107, ENTPD8, ENTPD7, TMCC2, KPNA3, SLC7A6, BSG, PSMF1, CTNNB1, RUNX2, CD2BP2, DUSP4, ELL2, PITPNA, GLB1L2, EDEM3, RAB23, MNMIP1,
LLGL1, KCNG1, CYP4X1, CTD-3092A11.3, HIGD1A, NTAN1P3, HBG1, OSBP2, RPL4, IL6STP1, BPIFC, RUVBL1, ACAD11, NUFIP2, MRPS27, ARL4A, RP11-1035H13.3, ANKRD52, CHRDL2, TATDN2P2, ARHGEF37, HBM, EPAS1, FAM168B, ALPK3,
ALOX12P2, EXOC6B, YBX3, R3HDM4, CCDC85C, DNAJC5, HBB, SNX19, MEPCE, ATG2B, CNTN1, IL13RA1, RP1-223H12.5, FEZ2, IL17D, USP9YP4, TFCP2L1, ARFGEF2, ABHD17A, RCVRN, ZBTB33, SLC41A1, POM121C, PLXNA1, TRAF6,
NHSL1, HGFAC, ITPKA, PTPA, STARD7, NAB2, FRMD4B, ARG1, ATP6V1H, AMBRA1, SMCR8, RP1-47A17.1, TMX3, ANKRD55, XPO5, NCR3LG1, GOLGA5, ANKFY1, KEL, CDON, HPS1, PURB, KLF1, SGK1, DCUN1D1,
MCTP1, SCFD2, ELK4, HAUS3, DLG5, KCNK5, ZNF460, ATG9A, H2AC7, SPATA31H1, AP2A1, TAOK2, SENP3, TBC1D13, RSPH1, RP11-793K1.1, DLG3, PSD4, TXNDC5, PTAR1, MAVS, HIPK1, DPP9, TFIP11, BAG6,
AC005795.1, CCNT1, ATP2A2, KMT5A, CNOT1, ILRUN, BCORP1, TINF2, PRRC2B, CHP1, ELOC, MYO1H, FKBP8, RP11-302B13.5, EIF4G2, SERPINI2, ZBTB47, TMPRSS6, ANKRD28, SLC2A1, BCL2L2-PABPN1, TSPAN32, MAP6D1, RP5-875O13.7, SYPL2
